# R-loop processing

Organism: Rattus norvegicus
Source: Gene Ontology annotations
Aspect: biological process
Evidence codes: IEA electronic annotation; ISO sequence orthology; ISS sequence or structural similarity

A DNA metabolic process that results in the disassembly of R-loops. R-loops are three-stranded nucleic acid structures consisitng of an RNA:DNA heteroduplex and a looped-out non-template strand. Aberrant formation and persistence of R-loops block transcription elongation and cause DNA damage. Mechanisms that resolve R-loops are essential for genome stability.

Genes annotated directly (6):
- Ddx21 (DExD-box helicase 21): involved in, ISS; IEA; ISO
- Ddx23 (DEAD-box helicase 23): involved in, IEA; ISO
- Srpk2 (SRSF protein kinase 2): involved in, IEA; ISO
- Primpol (primase and DNA directed polymerase): involved in, ISO
- Nfat5 (nuclear factor of activated T-cells 5): involved in, ISS; IEA; ISO
- Rad54l2 (RAD54 like 2): involved in, IEA; ISO

Genes annotated directly: involved in, ISS; ISO (4):
- Mre11 (MRE11 double strand break repair nuclease)
- Nbn (nibrin)
- Rad50 (RAD50 double strand break repair protein)
- Sirt7 (sirtuin 7)

Identifier: GO:0062176
Synonyms: R-loop disassembly
Parent terms: is a chromatin remodeling
